Set: PMC8381897-IANN A 1966086 SM7865.docx-0-EPHA3 EPHA3
Species: Homo sapiens
Database: Enrichr library Rummagene kinases
Study: PMC8381897
Set type: gene sets mined from supplementary tables of open-access papers
Resource: https://rummagene.com/

Genes (25):
- EPHB1 (EPH receptor B1)
- EPHB4 (EPH receptor B4)
- ERBB2 (erb-b2 receptor tyrosine kinase 2)
- ERBB3 (erb-b2 receptor tyrosine kinase 3)
- ERBB4 (erb-b2 receptor tyrosine kinase 4)
- ERCC4 (ERCC excision repair 4, endonuclease catalytic subunit)
- ERG (ETS transcription factor ERG)
- ERRFI1 (ERBB receptor feedback inhibitor 1)
- ESR1 (estrogen receptor 1)
- EZH2 (enhancer of zeste 2 polycomb repressive complex 2 subunit)
- FANCA (FA complementation group A)
- FANCC (FA complementation group C)
- FANCG (FA complementation group G)
- FANCL (FA complementation group L)
- FAS (Fas cell surface death receptor)
- FGF12 (fibroblast growth factor 12)
- FGF14 (fibroblast growth factor 14)
- FGF19 (fibroblast growth factor 19)
- FGF23 (fibroblast growth factor 23)
- FGF3 (fibroblast growth factor 3)
- FGF4 (fibroblast growth factor 4)
- FGF6 (fibroblast growth factor 6)
- FGFR1 (fibroblast growth factor receptor 1)
- FGFR2 (fibroblast growth factor receptor 2)
- FGFR3 (fibroblast growth factor receptor 3)
